IFIT2 (Homo sapiens): relations recorded in MSigDB transcription factor motif sets

IFIT2 has its expression controlled by IRF1; IRF7; POU2F1; STAT1; STAT2.